Organism: Homo sapiens
Source: Harmonizome dataset PID Pathways
Set type: pathway
Association: protein-pathway associations from curated pathways
Measurement: association by literature curation

Genes (58):
HES1, COL24A1, INS, CSRP2, RB1, JUND, CDK4, SOCS3, RUVBL2, ACHE, IFNG, CCND1, CREB1, PPARGC1A, PDGFRA, CXCL8, IL6, CBFB, ARG1, DDIT3, NOS2, ATF2, ESR1, DUSP1, MAPK14,
CCNA2, HRK, MACROH2A1, MAPK9, SERPINB5, GADD45A, JDP2, TH, TGFB2, FOS, POU2F1, EP300, PRKCA, BRCA1, DUSP10, JUNB, DUSP5, HBG2, SELE, MAPK8, CUL3, MAPK11, IL23A, PLAU, MMP2,
NF1, ATF3, BCL2, DUSP8, KAT5, MAPK3, JUN, MAPK1

Gene set: ATF-2 transcription factor network
Link: http://public.ndexbio.org/#/network/c76c900a-618a-11e5-8ac5-06603eb7f303
